# Prostatic Neoplasms

Organism: Homo sapiens
Source: Harmonizome dataset dbGAP Gene-Trait Associations
Set type: trait
Association: gene-trait associations curated from genetic association studies
Measurement: genetic association by data aggregation from genome-wide association and other genetic association studies

Genes (75):
MSMB TERT ITGA6 HNF1B PDLIM5 ZNF652 RFX6 UBE3A EEFSEC PIP4K2A DMRT1 SLC22A3 LMTK2 SGCZ USH2A CASC15 EHBP1 THADA ZBTB38 CCHCR1 FGF10 MLPH FOXP4 LDAH CEP152
VWDE CTBP2 TNRC6B UPF2 DNAH12 BAIAP2L1 RNASE9 OR8S21P EVC JAZF1 TSEN2 ANK2 CTDSPL PKHD1 HAPLN1 FLVCR2 ABLIM1 ZNF280B TMTC2 ACOXL ANXA13 TNC CCDC178 KIF13A SPATA16
EPHA10 BIK PLEKHA7 CRACD GIMAP8 SMYD3 LMO7 KIF1A RBMS3 FHIT SLC9C2 ADAM20P1 DYSF ELAVL2 FSTL5 ABLIM2 VTI1A NRDC PTPRM HTT SLC8A1 EYS TTC4 ANK1 ROBO4
